# hsa-miR-802

Organism: Homo sapiens
Source: Harmonizome dataset TargetScan Predicted Conserved microRNA Targets
Set type: microRNA
Association: target gene-microRNA associations predicted using conserved miRNA seed sequences
Measurement: association by computational motif search

microRNA 802. microRNAs (miRNAs) are short (20-24 nt) non-coding RNAs that are involved in post-transcriptional regulation of gene expression in multicellular organisms by affecting both the stability and translation of mRNAs. miRNAs are transcribed by RNA polymerase II as part of capped and polyadenylated primary transcripts (pri-miRNAs) that can be either protein-coding or non-coding. The primary transcript is cleaved by the Drosha ribonuclease III enzyme to produce an approximately 70-nt stem-loop precursor miRNA (pre-miRNA), which is further cleaved by the cytoplasmic Dicer ribonuclease to generate the mature miRNA and antisense miRNA star (miRNA*) products. The mature miRNA is incorporated into a RNA-induced silencing complex (RISC), which recognizes target mRNAs through imperfect base pairing with the miRNA and most commonly results in translational inhibition or destabilization of the target mRNA. The RefSeq represents the predicted microRNA stem-loop. [provided by RefSeq, Sep 2009] (NCBI Entrez Gene Database, 768219)

Genes (358):
CPEB3, SPOPL, CFLAR, KCNA4, NPAS3, ADAMTS1, RTN1, ARID5B, DDX17, QSER1, PAIP1, RB1, UNC5D, SLC14A1, NLK, GMFB, CDK1, CEP97, PHF8, ZFPM2, RRAGA, FBXO22, LHFPL3, TNP2, NCOA2,
CLDN18, CDK12, GXYLT1, CNEP1R1, POLR3A, SOCS2, PTX3, BEND4, DBI, SLC44A5, CAMK2A, TTC4, CPNE8, ITM2B, MAMDC2, SHKBP1, CLIC6, BAG4, SLC40A1, ATP6V1C1, BTF3L4, LHX2, BTG2, FAT4, KCNAB1,
ZFP42, SCG2, LPAR4, NFYB, DIS3, FGFR1, CPSF6, YWHAZ, KLLN, BIVM, ANKRD13C, FAM199X, HMBOX1, ELOA, DBT, BRD3, RFFL, PTGS2, RP2, TBC1D23, FMNL2, ERMP1, NKD1, PPARGC1B, DIP2C,
IREB2, IGFBP5, SRSF3, SLC2A3, LHX9, UBR7, PPFIA1, ADAMTSL1, AMOT, NUCKS1, KHDRBS1, EHF, ATF7IP2, LIFR, ELL2, GADD45B, XPNPEP3, TRAPPC6B, MAPRE1, RNF141, ZNF521, CASC3, TMX3, TGFB2, ANO1,
FAM53B, OTOR, AHR, RICTOR, SEC62, PSMD5, NFIB, ARPP19, STRN3, ZBTB35, ZFHX4, ZNF503, GLG1, PCDH19, SENP5, KCTD15, SIX1, FBXW11, SECISBP2L, BPNT2, NRK, HIPK2, TSHZ2, SAMTOR, SENP6,
MACO1, AGRN, TIA1, MINDY2, PTCH1, LUC7L3, SATB1, CHD2, ZFHX3, HBP1, PSIP1, PEAK1, TRPM7, NIPBL, STX16, RHOQ, ARSB, FOXA1, EPC2, PSMD2, ADRB1, EIF4E3, CHD1, TRIB2, FIGN,
SOX5, RAB7A, PCDH9, LSAMP, HNF1B, TRAF3, CELSR3, SDC4, ATAD1, CDH11, MAP3K21, SLC25A13, HOXA5, MIA2, BCAP29, MSI1, HEATR1, TFCP2L1, GPR156, MRPL2, TADA1, CIT, MTMR9, RPRD1B, ZFTA,
SCAI, MYO10, UBE2E1, BTBD7, C18orf54, GPD2, CDK6, AMPD3, ANKRD40, PIGH, KITLG, TSHZ3, FHIP2A, PIP4K2B, NEURL4, AGFG1, TMEM25, ITPR3, NAA50, PPIL6, UBE2M, NACC2, TCF7L2, INPP5A, DGKB,
RAI14, ARID2, MIER3, DIDO1, MACF1, MED13, ABTB3, OAZ2, PTPRG, GRIK3, SNN, SLC35F1, RAB6B, TRIM9, LRRTM3, EMCN, NSL1, G3BP2, CDK14, TJAP1, PLPPR5, CCNY, GGA3, CHD7, GLS,
CTDSPL2, ZFYVE9, ERC1, GABBR2, CUL3, YTHDF1, HEG1, SLC30A8, CLLU1, ZCCHC24, ZNF395, BOLL, SYNCRIP, HOMEZ, NXPH3, PPP3CA, ZMYND11, MAP4K3, PAN3, TFAP2B, SLC39A10, TMED9, ATXN7L1, RYBP, TMEM86A,
SPTBN1, ACVR1, DUSP9, CTPS1, FOXC1, SDC1, BBS12, LIMK2, ZNF362, PRKAR1A, NETO1, ATRN, TCF4, APC, CHKA, DEPDC1B, ZFAND3, NMT2, CD164, DNAL1, UCHL5, PEG3, SNX1, UBE2L3, ESCO2,
YOD1, USF3, NLN, KPNA4, RNFT2, GRHL3, DENR, LPCAT2, RARA, ZDHHC21, ELAVL2, SOX6, SAMD12, GLIS3, RUNX1T1, PAFAH1B2, KMT2C, ACVR1C, FBXL19, SAMD4A, HBEGF, TANC2, MXD1, CCDC71L, FAM167A,
WDR82, DCBLD2, ITGB8, KIAA1549L, TBC1D30, G6PC1, KCNA3, TBC1D20, RCOR1, NEXMIF, SHOX2, MITF, WWTR1, GLUL, PHF21A, PRTG, ZNF831, HOOK1, CEP350, PGAP1, KMT2A, AKAP19, METTL8, ZNF516, SHISA9,
SRCIN1, TLK2, ATG13, EPM2AIP1, BMPR2, SEC63, HCFC2, C1orf21, KLF3, CSNK1G1, TET3, SHANK2, CAMSAP1, KPNA1, PGM2L1, ZNF322, CMTM4, EXOC5, MAF, TEAD1, STRBP, EFNB2, UBN2, RGS5, CNST,
RBBP4, SIX4, NSD1, ELK4, HAUS3, SH3PXD2A, SH3TC2, NAV1

Link: http://www.targetscan.org/cgi-bin/targetscan/vert_70/targetscan.cgi?mirg=hsa-miR-802
